Organism: Bos taurus
Source: Gene Ontology annotations
Aspect: biological process
Evidence codes: IEA electronic annotation; ISS sequence or structural similarity

Genes annotated directly (2):
- NMT1 (N-myristoyltransferase 1): involved in, IEA
- DHRS4 (dehydrogenase/reductase 4): involved in, ISS

Further genes annotated to more specific terms (48):
- 20ALPHA-HSD (placental and ovary 20alpha hydroxysteroid dehydrogenase protein)
- AIFM2 (AIF family member 2)
- AKR1A1 (aldo-keto reductase family 1 member A1)
- AKR1C4 (aldo-keto reductase family 1, member C4 (chlordecone reductase; 3-alpha hydroxysteroid dehydrogenase, type I; dihydrodiol dehydrogenase 4))
- BDH1 (3-hydroxybutyrate dehydrogenase 1)
- CBR1 (carbonyl reductase 1)
- CBR4 (carbonyl reductase 4)
- COQ2 (coenzyme Q2, polyprenyltransferase)
- COQ3 (coenzyme Q3, methyltransferase)
- COQ4 (coenzyme Q4)
- COQ5 (coenzyme Q5, methyltransferase)
- COQ6 (coenzyme Q6, monooxygenase)
- COQ7 (coenzyme Q7, hydroxylase)
- COQ8A (coenzyme Q8A)
- COQ9 (coenzyme Q9)
- CYP11A1 (cytochrome P450 family 11 subfamily A member 1)
- CYP11B1 (cytochrome P450, subfamily XI B, polypeptide 1)
- CYP17A1 (cytochrome P450 family 17 subfamily A member 1)
- CYP46A1 (cytochrome P450 family 46 subfamily A member 1)
- DHRS9 (dehydrogenase/reductase 9)
- EDNRB (endothelin receptor type B)
- F1MU47
- FDX2 (ferredoxin 2)
- FDXR (ferredoxin reductase)
- GATD1 (glutamine amidotransferase class 1 domain containing 1)
- GGCX (gamma-glutamyl carboxylase)
- HAGH (hydroxyacylglutathione hydrolase)
- HAGHL (hydroxyacylglutathione hydrolase like)
- HSD11B2 (hydroxysteroid 11-beta dehydrogenase 2)
- HSD17B1 (hydroxysteroid 17-beta dehydrogenase 1)
- HSD17B10 (hydroxysteroid 17-beta dehydrogenase 10)
- HSD17B6 (hydroxysteroid 17-beta dehydrogenase 6)
- LOC132342107 (dihydrodiol dehydrogenase 3-like)
- LOC506594 (prostaglandin F synthase 1-like)
- LOC787628 (cytochrome P450 11B1, mitochondrial)
- NDUFA9 (NADH:ubiquinone oxidoreductase subunit A9)
- NQO1 (NAD(P)H quinone dehydrogenase 1)
- NQO2 (N-ribosyldihydronicotinamide:quinone dehydrogenase 2)
- PARK7 (Parkinsonism associated deglycase)
- PDSS1 (decaprenyl diphosphate synthase subunit 1)
- PDSS2 (decaprenyl diphosphate synthase subunit 2)
- PNKD (PNKD metallo-beta-lactamase domain containing)
- RTN4IP1 (reticulon 4 interacting protein 1)
- STAT5B (signal transducer and activator of transcription 5B)
- TPI1 (triosephosphate isomerase 1)
- UBIAD1 (UbiA prenyltransferase domain containing 1)
- VKORC1 (vitamin K epoxide reductase complex subunit 1)
- VKORC1L1 (vitamin K epoxide reductase complex subunit 1 like 1)

GO term: ketone metabolic process
The chemical reactions and pathways involving any of a class of organic compounds that contain the carbonyl group, CO, and in which the carbonyl group is bonded only to carbon atoms, as carried out by individual cells. The general formula for a ketone is RCOR, where R and R are alkyl or aryl groups.
Identifier: GO:0042180
Synonyms: ketone metabolism
Parent terms: is a metabolic process
Child terms with annotated genes: menaquinone metabolic process (1); methylglyoxal metabolic process (6); aldosterone metabolic process (4); cortisol metabolic process (5); ketone biosynthetic process (21); ketone catabolic process (8); vitamin K metabolic process (7); progesterone metabolic process (8); daunorubicin metabolic process (6); doxorubicin metabolic process (6); brexanolone metabolic process (2); quinone metabolic process (18)
